Spermatogonial cell, Seminal plasma
Mus musculus, CellMarker 2.0

Cell Ontology: CL:0000020
Papers: Identification of EOMES-expressing spermatogonial stem cells and their regulation by PLZF. eLife 2019 (PMID 31149899)
Tissue: Seminal plasma
Condition: normal

Marker genes (4):
- Gfra1 (glial cell line derived neurotrophic factor family receptor alpha 1): experiment (PMID 31149899)
- Lin28a (lin-28 homolog A): experiment (PMID 31149899)
- Sohlh1 (spermatogenesis and oogenesis specific basic helix-loop-helix 1): experiment (PMID 31149899)
- Stra8 (stimulated by retinoic acid gene 8): experiment (PMID 31149899)
